Gene list: CLIC6 IDG ionchannel ARCHS4 coexpression
Species: Homo sapiens
Database: Enrichr library ARCHS4 IDG Coexp
Set type: genes whose expression correlates most with the named gene across public RNA-seq samples
Resource: http://amp.pharm.mssm.edu/archs4

Genes (299):
ABCA13, ABHD2, AC026348.1, ADH7, AGBL2, AGR2, AGR3, AK7, AKAP14, ALDH3A1, ALDH3B1, ALOX15, AMY1B, AMY1C, ANKMY1, ANKRD65, ANKRD66, APOBEC4, AQP3, AQP5, ARHGAP39, ARMC3, ATP2C2, BAIAP3, BBOF1,
BPIFA1, BPIFB1, C11orf16, C11orf97, C1orf87, C22orf15, C6orf118, C7orf57, CABCOCO1, CACNG6, CAPN9, CAPS, CAPSL, CCDC146, CCDC17, CCDC170, CCDC180, CCDC187, CCDC190, CCDC33, CCDC39, CCDC40, CCDC60, CCDC78, CCDC89,
CD164L2, CDHR3, CDHR4, CDS1, CELSR1, CES1, CETN2, CFAP100, CFAP119, CFAP126, CFAP141, CFAP144, CFAP157, CFAP161, CFAP184, CFAP206, CFAP221, CFAP263, CFAP276, CFAP300, CFAP43, CFAP44, CFAP45, CFAP46, CFAP52,
CFAP53, CFAP57, CFAP61, CFAP65, CFAP70, CFAP73, CFAP77, CFAP90, CFAP91, CFAP95, CHST9, CIB1, CIBAR2, CIMAP1B, CIMAP3, CIMIP1, CIMIP2B, CLMN, CNGA4, CR392000.1, CRACDL, CRIP1, CROCC, CROCC2, CXCL17,
CYB561, CYP2B7P, CYP2F1, CYP4B1, DCDC2B, DHRS9, DLEC1, DNAAF1, DNAAF19, DNAAF3, DNAAF8, DNAH1, DNAH10, DNAH12, DNAH2, DNAH3, DNAH5, DNAH6, DNAH7, DNAH9, DNAI1, DNAI2, DNAI3, DNAI7, DNAJA4,
DNAJB13, DNALI1, DRC1, DRC10, DRC12, DRC2, DRC3, DRC7, DRC9, DTHD1, DUOX1, DYDC2, DYNLRB2, DYNLT4, DZIP1L, ECRG4, ECT2L, EFHB, EFHC1, ELF3, ENKUR, EPHX1, ERICH3, ERN2, FAM174A,
FAM187A, FAM216B, FAM81B, FANK1, FHAD1, FOXJ1, FRMPD2, FRMPD2B, FXYD3, GAS2L2, GRAMD2B, GSTA1, GSTA2, HOATZ, HS3ST6, HYDIN, IFT140, IFT172, IFT54, IK, IL5RA, KATNIP, KCNRG, KIF19, LDLRAD1,
LOC102723475, LRP11, LRRC10B, LRRC18, LRRC23, LRRC43, LRRC46, LRRC56, LRRC71, MAP3K19, MAPK15, MARCHF10, MDH1B, MNS1, MORN2, MORN5, MROH9, MS4A8, MSMB, MUC1, MUC15, MUC20, MUC4, MUC5AC, NEK10,
NEK11, NHLRC4, NME5, NPHP1, NSUN7, NWD1, ODAD1, ODAD2, ODAD3, ODAD4, OMG, OSCP1, PACRG, PIERCE1, PLAAT2, PLEKHG7, PLEKHS1, PPIL6, PPP1R42, PRDX5, PRR15, PRR29, PSCA, PSENEN, RAB36,
RABL2A, RABL2B, RHOXF1P3, RIBC1, ROPN1L, RP1, RP11-467J12.4, RP11-569D9.5, RRAD, RSPH1, RSPH10B, RSPH4A, RSPH9, SACK1E, SAXO2, SAXO4, SCGB1A1, SCGB3A1, SCNN1A, SCNN1B, SCPEP1, SERPINB11, SERPINB3, SLC22A4, SLC44A4,
SLFN13, SLPI, SNTN, SPA17, SPAG17, SPAG6, SPAG8, SPATA18, SPEF1, SPEF2, SPMIP6, SRD5A2, ST6GALNAC1, ST6GALNAC2, STOML3, TEKT1, TEKT2, TEKT4, TEX26, TFF3, TJP3, TMC4, TMEM125, TMEM190, TMEM231,
TOGARAM2, TPPP3, TRPV4, TSNAXIP1, TSPAN1, TSPAN19, TTC21A, TTC29, TTLL10, TTLL9, TUBA4B, TUBB4B, UBXN10, VSTM2L, VWA3A, VWA3B, WDR38, WFDC2, WFDC6, WNT9A, ZBBX, ZDHHC1, ZMYND10, ZNF474
